Relations of Homo sapiens ELAVL3 in curated interaction databases, through Pathway Commons

ELAVL3 interacts with A2M (IntAct/BioGRID) [PMID 21163940]; ADARB1 (BioGRID) [PMID 32433965]; CDC37 (IntAct/BioGRID) [PMID 21163940]; CEP135 (IntAct) [PMID 35709258]; CEP63 (IntAct) [PMID 35709258]; DAZL (BioGRID) [PMID 33961781]; ECSIT (IntAct/BioGRID) [PMID 21163940]; EIF4ENIF1 (BioGRID) [PMID 34133714]; ELAVL2 (IntAct/BioGRID/HPRD) [PMID 12384599, 28514442, 33961781]; EWSR1 (IntAct/BioGRID/HPRD) [PMID 16189514]; GPM6A (BioGRID) [PMID 33961781]; HNRNPA2B1 (BioGRID) [PMID 35271311]; IGF2BP1 (BioGRID) [PMID 35271311]; LIN28A (IntAct) [PMID 34816099]; MAPT (IntAct) [PMID 35063084]; MAST1 (IntAct/BioGRID) [PMID 21163940]; MYCN (BioGRID) [PMID 35013218]; NOS3 (IntAct/BioGRID) [PMID 21163940]; NTRK1 (BioGRID) [PMID 25921289]; PABPC5 (BioGRID) [PMID 33961781]; PEX14 (BioGRID) [PMID 26344197]; RBM39 (BioGRID) [PMID 28302793]; RNF32 (IntAct/BioGRID) [PMID 21163940]; SRPK2 (BioGRID) [PMID 26167880].